Organism: Homo sapiens
Source: Harmonizome dataset GO Biological Process Annotations 2025
Set type: biological process
Association: gene-biological process associations from curated gene annotations
Measurement: association by literature curation

Genes (29):
ACVR1, ADIPOQ, AP1AR, C6orf89, CCM2, ERBB3, FGF23, HHIP, IGFBP3, IL11, IL1B, INPP5D, KIF26A, LDLR, LIF, MPIG6B, NLRP12, OPRM1, OPTN, PCSK9, PPP3CA, PPP3CB, PTPN1, SOCS2, SOCS5,
SRMS, TRAT1, UBASH3B, VHL

Gene list: negative regulation of signaling
Any process that stops, prevents, or reduces the frequency, rate or extent of a signaling process. (Gene Ontology, GO_0023057)
Link: http://amigo.geneontology.org/amigo/term/GO:0023057
